hsa-miR-125a-5p
Homo sapiens, DIANA-TarBase v9

Targets supported by CLASH (5):
- EMID1 (EMI domain containing 1)
- NDEL1 (nudE neurodevelopment protein 1 like 1)
- NPM1 (nucleophosmin 1)
- PLA2G4F (phospholipase A2 group IVF)
- PREPL (prolyl endopeptidase like)

Targets supported by CLASH, HITS-CLIP, PAR-CLIP (1):
- MACF1 (microtubule actin crosslinking factor 1)

Targets supported by Chimeric fragments (1):
- POLR2B (RNA polymerase II subunit B)

Targets supported by HITS-CLIP (150):
- ADAMTS9 (ADAM metallopeptidase with thrombospondin type 1 motif 9)
- AKAP11 (A-kinase anchoring protein 11)
- ANKRD13C (ankyrin repeat domain 13C)
- ANKRD50 (ankyrin repeat domain 50)
- AP2B1 (adaptor related protein complex 2 subunit beta 1)
- ARID4B (AT-rich interaction domain 4B)
- ASMTL (acetylserotonin O-methyltransferase like)
- ATRIP (ATR interacting protein)
- ATXN1L (ataxin 1 like)
- ATXN7 (ataxin 7)
- BLTP1 (bridge-like lipid transfer protein family member 1)
- BPTF (bromodomain PHD finger transcription factor)
- BRD10 (bromodomain containing 10)
- BRD3 (bromodomain containing 3)
- CACNA1E (calcium voltage-gated channel subunit alpha1 E)
- CAPZA2 (capping actin protein of muscle Z-line subunit alpha 2)
- CCDC127 (coiled-coil domain containing 127)
- CCDC92 (coiled-coil domain containing 92)
- CCNC (cyclin C)
- CDC42SE1 (CDC42 small effector 1)
- CDC5L (cell division cycle 5 like)
- CDCA8 (cell division cycle associated 8)
- CDH11 (cadherin 11)
- CDH13 (cadherin 13)
- CDK17 (cyclin dependent kinase 17)
- CEP126 (centrosomal protein 126)
- CEP250 (centrosomal protein 250)
- CILK1 (ciliogenesis associated kinase 1)
- CIRBP (cold inducible RNA binding protein)
- COBL (cordon-bleu WH2 repeat protein)
- CPNE6 (copine 6)
- CUX1 (cut like homeobox 1)
- DAAM1 (dishevelled associated activator of morphogenesis 1)
- DCX (doublecortin)
- DMTN (dematin actin binding protein)
- DRAM2 (DNA damage regulated autophagy modulator 2)
- EDC3 (enhancer of mRNA decapping 3)
- EIF2B4 (eukaryotic translation initiation factor 2B subunit delta)
- EML5 (EMAP like 5)
- ENO1 (enolase 1)
- ENSG00000259529
- ENSG00000286192
- ENSG00000290263
- EXTL3 (exostosin like glycosyltransferase 3)
- FARP1 (FERM, ARH/RhoGEF and pleckstrin domain protein 1)
- FBXO11 (F-box protein 11)
- FERMT2 (FERM domain containing kindlin 2)
- FLT3 (fms related receptor tyrosine kinase 3)
- GALNT18 (polypeptide N-acetylgalactosaminyltransferase 18)
- GON4L (gon-4 like)
- GPR107 (G protein-coupled receptor 107)
- GRB10 (growth factor receptor bound protein 10)
- GRIA2 (glutamate ionotropic receptor AMPA type subunit 2)
- GTF3C5 (general transcription factor IIIC subunit 5)
- H4C13 (H4 clustered histone 13)
- HADHB (hydroxyacyl-CoA dehydrogenase trifunctional multienzyme complex subunit beta)
- HAUS3 (HAUS augmin like complex subunit 3)
- HBP1 (HMG-box transcription factor 1)
- HOMEZ (homeobox and leucine zipper encoding)
- INPP4A (inositol polyphosphate-4-phosphatase type I A)
- ITCH (itchy E3 ubiquitin protein ligase)
- ITIH3 (inter-alpha-trypsin inhibitor heavy chain 3)
- KIAA0232 (KIAA0232)
- KL (klotho)
- LACTB (lactamase beta)
- LEPROT (leptin receptor overlapping transcript)
- LFNG (LFNG O-fucosylpeptide 3-beta-N-acetylglucosaminyltransferase)
- LRP12 (LDL receptor related protein 12)
- LRRC8B (leucine rich repeat containing 8 VRAC subunit B)
- LTBP2 (latent transforming growth factor beta binding protein 2)
- MBOAT2 (membrane bound glycerophospholipid O-acyltransferase 2)
- MBTD1 (mbt domain containing 1)
- MCM6 (minichromosome maintenance complex component 6)
- MED1 (mediator complex subunit 1)
- MED14 (mediator complex subunit 14)
- MEIS2 (Meis homeobox 2)
- MFHAS1 (multifunctional ROCO family signaling regulator 1)
- MIGA1 (mitoguardin 1)
- MPHOSPH9 (M-phase phosphoprotein 9)
- MRM2 (mitochondrial rRNA methyltransferase 2)
- MSANTD4 (Myb/SANT DNA binding domain containing 4 with coiled-coils)
- NBEA (neurobeachin)
- NDUFA6 (NADH:ubiquinone oxidoreductase subunit A6)
- NIN (ninein)
- NIPA1 (NIPA magnesium transporter 1)
- NKAPD1 (NKAP domain containing 1)
- NNT (nicotinamide nucleotide transhydrogenase)
- NPAT (nuclear protein, coactivator of histone transcription)
- NUP214 (nucleoporin 214)
- ORM1 (orosomucoid 1)
- OSBPL9 (oxysterol binding protein like 9)
- PCSK7 (proprotein convertase subtilisin/kexin type 7)
- PDE7A (phosphodiesterase 7A)
- PDE7B (phosphodiesterase 7B)
- PDS5A (PDS5 cohesin associated factor A)
- PELI2 (pellino E3 ubiquitin protein ligase family member 2)
- PER1 (period circadian regulator 1)
- PIGT (phosphatidylinositol glycan anchor biosynthesis class T)
- PLTP (phospholipid transfer protein)
- PODXL (podocalyxin like)
- PPP4R3A (protein phosphatase 4 regulatory subunit 3A)
- PRKCZ (protein kinase C zeta)
- PRKRA (protein activator of interferon induced protein kinase EIF2AK2)
- PSMD6 (proteasome 26S subunit, non-ATPase 6)
- PTK2B (protein tyrosine kinase 2 beta)
- RAB22A (RAB22A, member RAS oncogene family)
- RAB27A (RAB27A, member RAS oncogene family)
- RAF1 (Raf-1 proto-oncogene, serine/threonine kinase)
- RAPGEF5 (Rap guanine nucleotide exchange factor 5)
- RBM20 (RNA binding motif protein 20)
- RHOQ (ras homolog family member Q)
- RNF31 (ring finger protein 31)
- RSPRY1 (ring finger and SPRY domain containing 1)
- RUNX1T1 (RUNX1 partner transcriptional co-repressor 1)
- SBNO2 (strawberry notch homolog 2)
- SCARB2 (scavenger receptor class B member 2)
- SCML2 (Scm polycomb group protein like 2)
- SEC14L1 (SEC14 like lipid binding 1)
- SEL1L (SEL1L adaptor subunit of SYVN1 ubiquitin ligase)
- SLC35A4 (solute carrier family 35 member A4)
- SNIP1 (Smad nuclear interacting protein 1)
- SORT1 (sortilin 1)
- SPATA2 (spermatogenesis associated 2)
- SPATA6 (spermatogenesis associated 6)
- SPCS1 (signal peptidase complex subunit 1)
- ST8SIA4 (ST8 alpha-N-acetyl-neuraminide alpha-2,8-sialyltransferase 4)
- STRN (striatin)
- SUN1 (Sad1 and UNC84 domain containing 1)
- SYNE2 (spectrin repeat containing nuclear envelope protein 2)
- TCEAL8 (transcription elongation factor A like 8)
- TGFBR1 (transforming growth factor beta receptor 1)
- THOC7 (THO complex subunit 7)
- THSD7A (thrombospondin type 1 domain containing 7A)
- TNC (tenascin C)
- TRPS1 (transcriptional repressor GATA binding 1)
- UBE4B (ubiquitination factor E4B)
- UEVLD (UEV and lactate/malate dehyrogenase domains)
- UGGT1 (UDP-glucose glycoprotein glucosyltransferase 1)
- USH2A (usherin)
- USO1 (USO1 vesicle transport factor)
- USP47 (ubiquitin specific peptidase 47)
- VAPA (VAMP associated protein A)
- VWA5A (von Willebrand factor A domain containing 5A)
- XPO1 (exportin 1)
- XPO6 (exportin 6)
- YWHAB (tyrosine 3-monooxygenase/tryptophan 5-monooxygenase activation protein beta)
- ZBTB34 (zinc finger and BTB domain containing 34)
- ZNF236 (zinc finger protein 236)
- ZNF367 (zinc finger protein 367)
- ZPR1 (ZPR1 zinc finger)

Targets supported by HITS-CLIP, Luciferase Reporter Assay (1):
- TET2 (tet methylcytosine dioxygenase 2)

Targets supported by HITS-CLIP, PAR-CLIP (45):
MBTPS1 ANKRD44 RC3H1 PPT1 BIRC6 KMT2D NAT10 ZNF385A GOLGB1 EDARADD CHD7 ARK2N SMG7 RMND5A CELSR2 GEMIN5 FAM120A CHD8 KMT2C GATAD2A SCAF11 GOLGA3 CEMIP2 NIPBL NUP210
BLTP2 TET3 WNK1 MIDEAS MSI1 ZSWIM6 ATAD2B MYO9A NSUN3 AGAP1 HERPUD1 RPS19 CRIM1 PAPOLA IER3IP1 USP8 ZNF362 NONO TMTC2 SFMBT1

Targets supported by HITS-CLIP, PAR-CLIP, qCLASH (15):
- SON (SON DNA and RNA binding protein)
- SLC67A2 (solute carrier family 67 member 2)
- MAP3K11 (mitogen-activated protein kinase kinase kinase 11)
- ZC3H6 (zinc finger CCCH-type containing 6)
- RUFY3 (RUN and FYVE domain containing 3)
- EIF4G1 (eukaryotic translation initiation factor 4 gamma 1)
- GLYR1 (glyoxylate reductase 1 homolog)
- ARHGEF12 (Rho guanine nucleotide exchange factor 12)
- DAZAP1 (DAZ associated protein 1)
- RPS28 (ribosomal protein S28)
- CARMIL1 (capping protein regulator and myosin 1 linker 1)
- SEC24A (SEC24 homolog A, COPII component)
- TRIO (trio Rho guanine nucleotide exchange factor)
- ANKRD33B (ankyrin repeat domain 33B)
- TNPO1 (transportin 1)

Targets supported by HITS-CLIP, qCLASH (19):
- SEC24B (SEC24 homolog B, COPII component)
- PPTC7 (protein phosphatase targeting COQ7)
- JARID2 (jumonji and AT-rich interaction domain containing 2)
- HNRNPA2B1 (heterogeneous nuclear ribonucleoprotein A2/B1)
- AMOTL2 (angiomotin like 2)
- ANKRD17 (ankyrin repeat domain 17)
- KIF21A (kinesin family member 21A)
- CDK13 (cyclin dependent kinase 13)
- ARRDC3 (arrestin domain containing 3)
- UBE2Q2 (ubiquitin conjugating enzyme E2 Q2)
- BRD7 (bromodomain containing 7)
- PABPC1 (poly(A) binding protein cytoplasmic 1)
- H4C3 (H4 clustered histone 3)
- ZNF512B (zinc finger protein 512B)
- LMNB1 (lamin B1)
- ZNF281 (zinc finger protein 281)
- DYRK2 (dual specificity tyrosine phosphorylation regulated kinase 2)
- SUZ12 (SUZ12 polycomb repressive complex 2 subunit)
- NHSL3 (NHS like 3)

Targets supported by Immunohistochemistry, Luciferase Reporter Assay, Northern Blot, Western Blot, qPCR (1):
- ERBB2 (erb-b2 receptor tyrosine kinase 2)

Targets supported by Luciferase Reporter Assay (2):
EDN1 HK2

Targets supported by Luciferase Reporter Assay, PAR-CLIP (1):
- CDKN1A (cyclin dependent kinase inhibitor 1A)

Targets supported by Luciferase Reporter Assay, Western Blot (1):
CD34

Targets supported by Northern Blot, Western Blot (1):
ERBB3

Targets supported by Other (1):
LIN28A

Targets supported by PAR-CLIP (1035):
IGBP1, ABRAXAS2, PRPF3, HNRNPU, TAF6, VCL, CREBZF, RSAD1, GID8, CETN3, PHGDH, CHERP, H4C14, ENSG00000260836, EPS15L1, BRD8, TMEM214, ATF7, HDAC7, CSNK2A1, AGO2, LENG8, NRBF2, KPNA2, CYB5R3,
IWS1, PCNT, PTTG1IP, IP6K2, SRPRA, TERF2IP, MYH10, EIF4G3, CUL1, DDHD1, SERPINH1, DENND4B, NCAPG, RAC1, MBD6, ABTB1, ZZZ3, PXN, CLDN4, KIFC1, DNAJA4, BICRA, POLR1F, TCF19, MRPL32,
HYOU1, UBE2D2, ADD1, SDHB, MPRIP, MLEC, MTF1, PCBP2, SDAD1, TP53INP1, CENPF, ATL2, C8orf58, WAC, POLD1, APC, RAP2A, FNBP1, TRIP12, KCNAB2, TIMP1, VCPIP1, ACADVL, SIX6, TAGLN2,
FBRS, NIP7, GNPDA1, CNOT1, CCNJ, PRCP, MYO1C, H4C2, DIS3L, ZNF106, STAT2, RAB11FIP5, WBP11, SH3RF1, IER5L, RPS11, CARS1, SF1, AMMECR1L, HSP90AB1, E2F3, SLCO4A1, SMAD1, TCIRG1, BCOR,
NUMA1, TXNRD1, DST, CSNK1A1, CHTF8, TRIM7, SPTAN1, CYTH2, SF3A1, FMR1, PGAM5, DDX24, YTHDC1, SEZ6L2, ADIPOR2, MCM5, H6PD, UBA1, PITPNM1, TAF1, MAPK1, EHD2, EP400, MYOF, ADGRE5,
FAM53B, PEBP1, VHL, TLE2, ARHGAP5, ACIN1, TACSTD2, METTL13, QKI, TIAM1, SSBP4, KRAS, GTF2A2, HIVEP2, BCAR3, VPS4B, BCL9L, GOLIM4, JADE2, CRCP, BTBD3, THRAP3, BLMH, RERE, TPX2,
SPINDOC, PRSS23, RLF, CHD4, COASY, CXXC1, COL6A3, DDX3X, ARL8A, POGLUT3, GNAI2, SMARCD1, BCL7A, PRPF8, SIK3, WDR46, EXOC7, KDM5C, FUBP1, CCAR2, ASF1A, ZBTB10, UBE2Z, DAZAP2, BRPF1,
CEBPG, MRPL42, STAU1, ZNF623, NKX3-1, MBIP, TMEM91, CDR2L, SLC19A2, CCDC117, TMEM97, CDC25B, DICER1, KDM6B, USP7, STIM1, SYNRG, ATN1, UBE2K, DNAJB5, PFDN5, CTDSPL2, SYS1, CAPNS1, KBTBD6,
ZNF862, AMMECR1, THRA, USP19, RPN2, GSE1, AEN, ATXN1, COX14, MET, AZIN1, MYO5A, ANKRD11, EIF3M, PHF20L1, CDC25C, RTN4, CALM2, TPRKB, STK17B, RAD23B, C1QTNF6, TXNDC16, CSDE1, PES1,
GPNMB, MANEAL, NSD1, HEBP1, CCM2, APPBP2, VARS1, COTL1, PHB2, LARGE2, DNAJB1, PPP1R12B, RCN2, RAPGEF2, MLXIP, ZRANB1, SETD5, ZNF264, PSMC5, ZNF607, SEMA7A, NDST1, ZNF652, CNTNAP1, PATJ,
NXF1, SUN2, JDP2, RACGAP1, SP6, LZTS2, PPP3CA, RNH1, NRBP1, DIS3, POLR2A, UBR5, SREBF2, PIP4P1, AGBL5, NOC2L, KIF1C, BAZ1A, FNDC3A, BRCA2, TOMM40, TRIM39-RPP21, ARID1B, BORA, RABEP1,
RAD54L2, RRAGA, SGPL1, ADNP, H2AC4, KANSL1, PIGO, NCOA3, KIF4B, PRPF40A, TADA3, CNNM4, USP29, COQ8A, MIB1, AP1B1, NRIP1, CAPZA1, PYCR1, PTK7, CYRIB, FBXO7, PHC2, CYP51A1, PFKFB4,
CUTA, PSMA6, LZTR1, BCL2L12, MARS1, AP1S1, TMEM87A, CNTF, SRF, WDR6, DIP2A, SYTL5, BCL2, PSME3IP1, VTA1, ENSG00000284292, CLU, SREBF1, PARP4, ITPR3, ZNF827, TOMM22, PRPS1, SP4, MADD,
PPIA, ITPRID2, PSMB5, SUPT7L, IQSEC2, RBM26, EPRS1, PPAN-P2RY11, CABIN1, PSMD1, ELAVL1, TAF5L, CCND3, BRPF3, LRSAM1, TSEN54, RAB3D, ENTREP3, CPNE7, SQSTM1, B4GALT1, MAST2, TMEM106B, SCAMP1, ZMAT3,
DDX42, UBE2G2, EIF4A1, CD47, KPNA6, APLP2, GNAQ, ASPHD1, DYNLRB1, BRD2, TUT1, PRRC2C, ZNF141, MTSS2, HNRNPH3, SLC39A9, RRM2B, ASB6, SYT5, CARM1, CLK2, DHPS, PSTPIP2, CUL7, FAM53C,
POC1B-GALNT4, CNOT6, ELOVL1, AXL, DDB1, ANAPC16, GOPC, EEF1A1, OCIAD2, ABCF1, MFAP1, CASP3, GUK1, HOXC6, NSMF, FASTKD4, CTU2, BAZ2A, EPC1, SBK1, DNMT3B, NSD2, C15orf61, UBAP2L, RAB4A,
TSC22D1, KAT5, DPP9, GRN, NABP1, PCBP4, SELENOT, FLAD1, MVB12B, RRAGD, SMARCAL1, UBQLN1, BPNT2, SAE1, C8orf33, CCNG1, FBXW2, GIN1, TSC22D4, CLCC1, STMN1, GMPPB, RRBP1, ABCC3, GLIS3,
ZNF268, C11orf68, POP1, FBXO28, MAP4, GPATCH3, IPO9, CA11, ADAM9, PRRC2B, SEC62, SIPA1L3, SNX12, RAB1A, NMT1, TOPORS, ATXN7L3, PSMB1, TOP2A, ATP6V1A, PPP1R11, LDLR, NOP56, GGNBP2, ZNF384,
AGO1, CIC, CDK12, MARK2, PTPN23, GRAMD1B, TLN1, SLC50A1, FEM1A, SERTAD3, RER1, GPATCH2, SHKBP1, HDDC3, PIAS4, RPL29, GINS2, HUWE1, UGCG, EPAS1, GLI3, CEP85L, MAP2, DLL3, LAMB1,
TBC1D8B, ZDHHC8, HP1BP3, ASPH, UBR7, MYH11, RBM27, SH2B1, ATF7IP, PBRM1, CDK1, DIAPH1, ARID1A, UVSSA, RREB1, ECE1, TM9SF2, RGS3, SLC7A1, PEG3, CGN, IL6R, TPM4, NFATC3, TMBIM6,
XPOT, KIF20A, KIF1B, PRMT5, ZBTB21, CMIP, SRCAP, UBE2G1, CTNNBL1, LAMB2, QSER1, MYH9, DUSP2, H4C11, TPD52L2, CEP350, DOT1L, PAFAH1B1, ZC3H12C, PRKDC, TNRC18, FBXL18, PATL1, TROAP, HOXA3,
ZNF8, PAF1, SERINC3, MXI1, PPP6R1, DOCK7, PALLD, HECTD1, RSF1, ZBTB7B, HEXIM1, NANP, SBNO1, PLEKHA1, ABCC1, TRMT61A, SSRP1, MTDH, HSPG2, LPCAT3, SHISAL1, ANK2, RPL27, TNRC6B, BAZ1B,
UHMK1, PRKD2, ANKLE2, WDFY3, BRI3BP, RNF187, MRPS18B, SMG1, MAP3K10, SCAF1, KAT2A, YTHDF1, ATG4D, GPI, ID1, FURIN, RIMS3, EEA1, SERTAD1, NUP62, TAPBP, SLC1A5, SPTY2D1, RAD21, DR1,
SARS1, DDI2, ZER1, PPP5C, MKNK2, TCTN3, BMP4, SYT4, NLGN2, EPS15, FAT1, RWDD2B, IDI1, TAP2, NAGK, GPSM2, STXBP2, DOCK10, ZC3H18, XPNPEP1, BCCIP, UBR3, HOXA9, MARCHF6, RAB21,
SART1, NCOA6, PNKP, ZNF561, USP10, RFC5, BAG6, ZNF24, STXBP1, ASB7, SPEG, SESN2, RCE1, HNRNPF, ALKBH5, NR1D2, LRRC57, MAN1A2, KMT2A, LASP1, NUP153, EIF4A3, IKZF2, H2AC11, IRF2BPL,
AFF1, POMP, KLF16, NSD3, MPV17L2, TRUB2, MMP14, PTPRF, CHST3, KARS1, TAB1, KDM2A, DHX58, STK25, OGA, YTHDF3, CNOT9, FGF2, ZDHHC9, GAK, ASH1L, NUMB, CEP295, ICE1, MEF2D,
TANC2, SOCS6, RGL2, ZNF875, RNF216, UPF2, SMC1A, EPHB4, OXSR1, UVRAG, ACTN4, MAX, ZNF513, HSP90B1, MAZ, MAF1, TTC3, SLC4A2, UBE2R2, BOP1, RPRD1B, PLD3, FHAD1, DCAF8, MUC5AC,
TRIM65, ERBIN, KMT2E, ZNFX1, SMCR8, TACC1, C12orf76, JMJD6, RHOA, SEC24D, MED19, PHF8, BOD1, ZBED4, ARID2, NF2, MICU1, FRK, CPAP, SAMD4B, C6orf62, TMEM248, ELFN2, ZNF219, CAMSAP2,
LCOR, PRDX1, MTHFD2, SMAD4, ERF, STIP1, SLC25A37, SLC61A1, RAB5B, CYB561A3, THOC5, PURB, OSBPL8, BAIAP2, SP1, CALCOCO2, DOCK1, DCP1A, KAT7, KIFC2, IPO8, SRC, MED13, MAP3K1, PRR14L,
SRRM2, ZFYVE1, PHIP, GABARAPL2, MND1, DXO, AARS1, AKAP8, DCUN1D2, PPP2CA, LIN28B, TIMM17A, CLMN, TNFRSF21, GNAS, EEIG1, USP31, CCND2, DUSP16, KANSL2, USP46, HSPA5, CIAO2A, LAMA5, TMEM259,
XRN2, MRRF, LGALSL, PSMD7, TNKS2, RNASEH2A, SETD1B, DCAF1, ANKHD1, ABCF2, ZNF609, ZFHX3, ZFP91, CHD9, RBMX, TNRC6C, TP53BP2, CEMIP, ASNS, ATP2A2, EIF4H, SLC2A1, GCOM1, CRK, SLC27A3,
ATRN, MTR, ID3, XRCC6, NCOR1, MRPS23, WWP1, HMGA1, CYFIP1, SHISA5, KRT18, HDAC6, P2RY2, NECTIN1, PHLDB2, MAP1A, TNRC6A, HACD3, SERINC1, LGALS3BP, RIOX2, NAP1L1, PPP3R1, NPRL3, TUBGCP2,
HAX1, GOT1, REL, DENND5A, GTPBP2, LARS1, METRNL, SETDB1, MRPS35, RAPGEF6, ESRP1, ZZEF1, ZMYM1, SIN3A, NFIC, GGT7, NUP42, HIC2, OGFOD1, DNMT1, EMP1, ZNF830, LYPLA2, MED13L, NEO1,
HNRNPAB, ZCCHC8, HMGB3, RAPGEF1, PTPRA, HDGF, EI24, NLE1, FAM168B, PSMD14, NRP1, ESPL1, SELENON, PWWP2A, TMED2, AAR2, LAMC2, FBXO45, DHX30, EIF4EBP1, TRIM26, BRD9, TLE3, GIGYF1, CLOCK,
EPC2, CRTAP, SUFU, ASB1, ANGEL1, SERBP1, KLC2, SCD, PRDX2, LTAP1, PTPN11, IMP4, SIGMAR1, TXNL1, SLC23A2, RARS2, LUZP1, SMARCE1, PLCB3, NCAPH2, CSNK1D, XPNPEP3, DAB2, SLC3A2, TUBB,
TOB1, DNAJC18, BID, TRIAP1, SLC25A33, LUC7L3, SZRD1, AP2M1, PSME4, WDR1, LMNA, ZNF592, TINF2, SNRPF, PPFIA4, ELOB, DCUN1D1, ESYT1, CLPB, ABI2, KIF20B, PPM1J, CEP162, RALBP1, RETREG2,
ARPP19, BICRAL, DMAC2, N4BP2L2, IQANK1, CCDC47, KIF2C, NCLN, RNF113A, UCHL3, KLF3, VEGFB, BBLN, RPS6KC1, RAP2B, PIP5K1A, CAMSAP1, ZNF608, PUF60, CTBP1, GPATCH4, EMC8, ARL6IP5, ILF2, PLEC,
PIEZO1, MTF2, EHF, TRIM28, MRPL13, NR4A2, ZDHHC18, C1QTNF1, ZNRF2, CBFB, ATP6V0A1, PHRF1, ACTG1, TCF3, SOCS4, ARLN, LMNB2, PLD2, APEX2, ATAD3C, EIF4G2, ANKRD40, SPEN, NUDT3, FLII,
PRNP, RFFL, ARIH2, AHNAK, HDLBP, NAA40, CHEK1, DSP, CNOT2, NFIX, PLXNA1, EP300, SMC4, DHX16, ADO, CWC15, LIPA, DYNC1LI2, FBXW11, RNF44, PLK1, AKT1S1, TYRO3, NDUFA7, GLO1,
NES, RNF168, USP28, EIF5, TRABD, PAK6, ZNF410, SNX15, SACS, BEX3, REST, CREBBP, IQGAP1, DAG1, TET1, RHOT2, POMGNT1, NUP58, H4C16, PARD6B, CANX, APP, ALG8, POP7, NUCLEOLIN,
HNRNPR, CTNNB1, SLMAP, REV1, PSMD13, SOD2, ZNF329, IST1, DEDD2, LATS2, AHCYL1, DROSHA, DDX39A, ZNF462, MARCHF7, WASL, UBE2E1, GMEB1, RPSA, CBL, LTBP3, PRR14, VPS11, ZC3H12D, PFDN2,
F11R, LARP1, VOPP1, TRAF7, PSMD11, CTNNA1, ADM, CYP20A1, PDCD11, MAK16

Targets supported by PAR-CLIP, qCLASH (89):
- SSR3 (signal sequence receptor subunit 3)
- MIDN (midnolin)
- YTHDF2 (YTH N6-methyladenosine RNA binding protein F2)
- TPT1 (tumor protein, translationally-controlled 1)
- DUS1L (dihydrouridine synthase 1 like)
- BCL2L1 (BCL2 like 1)
- FOSL2 (FOS like 2, AP-1 transcription factor subunit)
- MT-ND4 (mitochondrially encoded NADH dehydrogenase 4)
- RIC1 (RIC1 partner of RAB6A GEF complex)
- ABL1 (ABL proto-oncogene 1, non-receptor tyrosine kinase)
- PRTG (protogenin)
- BTBD1 (BTB domain containing 1)
- GSTP1 (glutathione S-transferase pi 1)
- SF3B2 (splicing factor 3b subunit 2)
- SLC71A2 (solute carrier family 71 member 2)
- RRP36 (ribosomal RNA processing 36)
- PRRC2A (proline rich coiled-coil 2A)
- KPNB1 (karyopherin subunit beta 1)
- RPS2 (ribosomal protein S2)
- NUAK1 (NUAK family kinase 1)
- YOD1 (YOD1 deubiquitinase)
- ATP5F1B (ATP synthase F1 subunit beta)
- CD44 (CD44 molecule (IN blood group))
- FUS (FUS DNA/RNA binding protein)
- TGM2 (transglutaminase 2)
- ERGIC3 (ERGIC and golgi 3)
- RPL19 (ribosomal protein L19)
- HIPK2 (homeodomain interacting protein kinase 2)
- ITGB4 (integrin subunit beta 4)
- BMS1 (BMS1 ribosome biogenesis factor)
- CLTC (clathrin heavy chain)
- PRKAA1 (protein kinase AMP-activated catalytic subunit alpha 1)
- PTBP1 (polypyrimidine tract binding protein 1)
- YWHAE (tyrosine 3-monooxygenase/tryptophan 5-monooxygenase activation protein epsilon)
- RAB35 (RAB35, member RAS oncogene family)
- NAV2 (neuron navigator 2)
- TIMP2 (TIMP metallopeptidase inhibitor 2)
- DYNC1H1 (dynein cytoplasmic 1 heavy chain 1)
- CALM3 (calmodulin 3)
- FN1 (fibronectin 1)
- TNPO2 (transportin 2)
- FASN (fatty acid synthase)
- MAN2A1 (mannosidase alpha class 2A member 1)
- RPLP0 (ribosomal protein lateral stalk subunit P0)
- TUBA1B (tubulin alpha 1b)
- KDM5B (lysine demethylase 5B)
- ZBED6 (zinc finger BED-type containing 6)
- UBN2 (ubinuclein 2)
- RPL8 (ribosomal protein L8)
- BRWD1 (bromodomain and WD repeat domain containing 1)
- HEG1 (heart development protein with EGF like domains 1)
- E2F7 (E2F transcription factor 7)
- THBS1 (thrombospondin 1)
- DDX21 (DExD-box helicase 21)
- GABARAPL1 (GABA type A receptor associated protein like 1)
- SLC26A6 (solute carrier family 26 member 6)
- PDIA6 (protein disulfide isomerase family A member 6)
- ZBTB37 (zinc finger and BTB domain containing 37)
- DDX5 (DEAD-box helicase 5)
- UBE2Q1 (ubiquitin conjugating enzyme E2 Q1)
- INTS1 (integrator complex subunit 1)
- PTPA (protein phosphatase 2 phosphatase activator)
- ANP32A (acidic nuclear phosphoprotein 32 family member A)
- ANKRD52 (ankyrin repeat domain 52)
- EEF1G (eukaryotic translation elongation factor 1 gamma)
- OAZ2 (ornithine decarboxylase antizyme 2)
- INPPL1 (inositol polyphosphate phosphatase like 1)
- TXNIP (thioredoxin interacting protein)
- H4C5 (H4 clustered histone 5)
- CPSF3 (cleavage and polyadenylation specific factor 3)
- PALM2AKAP2 (PALM2 and AKAP2 fusion)
- BBC3 (BCL2 binding component 3)
- FLNA (filamin A)
- TAF15 (TATA-box binding protein associated factor 15)
- NEU1 (neuraminidase 1)
- DCAF12 (DDB1 and CUL4 associated factor 12)
- SIAH2 (siah E3 ubiquitin protein ligase 2)
- HIF1AN (hypoxia inducible factor 1 subunit alpha inhibitor)
- LIMD2 (LIM domain containing 2)
- SUGP2 (SURP and G-patch domain containing 2)
- EREG (epiregulin)
- MKI67 (marker of proliferation Ki-67)
- SEC61A1 (SEC61 translocon subunit alpha 1)
- H4C8 (H4 clustered histone 8)
- NR6A1 (nuclear receptor subfamily 6 group A member 1)
- ATP1A1 (ATPase Na+/K+ transporting subunit alpha 1)
- PI4K2A (phosphatidylinositol 4-kinase type 2 alpha)
- RPS24 (ribosomal protein S24)
- ARFGAP2 (ARF GTPase activating protein 2)

Targets supported by Western Blot (2):
- BAK1 (BCL2 antagonist/killer 1)
- TP53 (tumor protein p53)

Targets supported by qCLASH (309):
AC132217.2 ACAP2 ACBD3 ACTR2 ACTR3 ADAMTS3 AHNAK2 AKR1B1 AKT3 ANKRD42 ANP32B APH1A APOLD1 ARL4C ARL4D ARMC7 ARPC4 ASB13 ASXL1 ATAD5 ATF5 ATG3 ATP5MC3 ATP6V1B2 ATPAF1
ATRX BAX BMAL2 BOD1L1 BRWD3 BZW1 C19orf33 CACUL1 CALR CAMK2N1 CAPN1 CAPRIN1 CBX6 CCDC50 CDT1 CDV3 CEP57 CHD1 CHD3 CHORDC1 CHP1 CLDN1 COA7 COG1 COL11A1
COL6A1 COPS6 COX5A CTC1 CTNNAL1 CYTH1 DAPK1 DDA1 DDIT4 DDX1 DDX10 DDX3Y DDX46 DDX6 DHX15 DHX33 DHX36 DIP2B DNM2 DPY19L1 DSG2 DUSP4 DUSP5 DVL1 DYNLT1
EEF2 EFCAB11 EFNB2 EIF3A EIF4B EIF4EBP2 EIF5A2 EMC10 ENSG00000273217 ENSG00000284946 ENSG00000290230 ENTPD7 ESRRA FADD FBXO21 FBXW8 FGB FGD4 FKBP4 FOXD1 FOXK1 FSCN1 FSTL1 FUT4 GALNS
GALNT14 GAN GAPDH GNAI3 GPC4 GPT2 GTF2F1 H2BC5 H2BC8 H3-5 HAUS8 HDGFL2 HEATR3 HEATR6 HIC1 HMGN2 HNRNPUL2 HOXD1 HSP90AA1 HSPA8 IFFO2 IFT140 IGFBP3 IGFN1 INTS14
IPO7 ITGB3 JUN KALRN KDM7A KHSRP KLF6 KMT5C KRT80 KRT81 LRRC69 LSM11 LSM14A LSM4 LTBR MALT1 MAP2K7 MARCKS MATCAP2 MDM2 METAP2 METTL24 MIMS2 MMADHC MOAP1
MRFAP1 MT-ATP6 MT-CO1 MT-CO2 MT-CO3 MTHFD1 MYO10 NACA2 NCAPG2 NCEH1 NDUFB5 NHERF2 NIBAN2 NPHP3-ACAD11 NRDC NUCKS1 NUFIP2 OTUB2 P2RX5-TAX1BP3 PABPC4 PABPN1 PAN3 PANK3 PBDC1 PBX3
PDHA1 PFKFB3 PFN1 PGGT1B PHF13 PHLDA3 PICALM PKN1 PLCG2 PPP1R12C PPP1R15B PPP4R1 PRDX5 PRKAA2 PRPF19 PRXL2C PTAR1 PTEN RAB11B RAB11FIP2 RAB2A RASSF3 RBAK RBM33 RC3H2
RCC2 RELCH RIT1 RNF169 RNF40 RPL10A RPL11 RPL14 RPL18A RPL22L1 RPL23 RPL35 RPL39 RPL7L1 RPLP1 RPS16 RPS20 RPS3 RPS6 RPS6KA1 RPS7 RTEL1 RTF1 RYBP SAMD12
SDHC SEC11A SEC13 SELENOS SENP3-EIF4A1 SET SH3BP5L SH3GLB1 SHISA2 SIK1 SLC35F5 SLC38A2 SLC7A5 SLC9A3 SMAD3 SMAD7 SMCHD1 SND1 SNRNP70 SNRPD1 SOD1 SOWAHC SOX12 SOX4 SPRYD4
SRGAP2C SRP68 SRP72 SSH1 STRAP STRN3 SUMO2 TATDN3 TBC1D25 TBC1D9B TCEAL4 TFDP1 TGOLN2 THOC2 TK1 TMEM167B TMEM178B TMEM209 TMEM245 TMEM256-PLSCR3 TMEM43 TMF1 TMSB4X TNKS TNPO3
TOMM20 TOP2B TPK1 TRAF4 TRAM1 TRAPPC14 TSPYL2 TUBB4B TUBGCP3 TWF1 UBA2 UBAC2 UBE2H UBE2S UBR4 UBXN6 USP32 USP34 USP40 VAT1 VAT1L VPS13C VTI1B YBX1 ZFP36
ZFP36L1 ZMAT2 ZNF354B ZNF414 ZNF460 ZNF503 ZNF543 ZNF66 ZSCAN29
